protein complex oligomerization
Nakaseomyces glabratus CBS 138, Gene Ontology annotations

The process of creating protein oligomers, compounds composed of a small number, usually between three and ten, of component monomers; protein oligomers may be composed of different or identical monomers. Oligomers may be formed by the polymerization of a number of monomers or the depolymerization of a large protein polymer.

Identifier: GO:0051259
Synonyms: protein oligomer assembly; protein oligomer formation; protein oligomerization
Parent terms: is a protein-containing complex assembly
Child terms with annotated genes: protein homooligomerization (1)
Aspect: biological process
Evidence codes: IEA electronic annotation

Genes annotated directly (1):
- CAGL0A00297g: acts upstream of or within, IEA

Further genes annotated to more specific terms (1):
- CAGL0M11682g
